multicentric carpotarsal osteolysis syndrome
Drosophila melanogaster, Alliance of Genome Resources disease annotations

A syndrome characterized by progressive loss of bone, typically involving the carpal and tarsal bones, and in many cases chronic renal failure that has material basis in heterozygous mutation in the MAFB gene on chromosome 20q12.

Identifier: DOID:0111534
Synonyms: hereditary osteolysis of carpal bones with or without nephropathy; idiopathic multicentric osteolysis with or without nephropathy; MCTO; multicentric carpo-tarsal osteolysis with or without nephropathy; multicentric osteolysis, autosomal dominant; multicentric osteolysis nephropathy
Parent terms: is a autosomal dominant disease; is a syndrome; is a Osteolysis Hereditary Multicentric
Evidence codes: IEA electronic annotation

Associated genes (2):
- maf-S (maf-S): implicated via orthology, IEA based on Mafb (Mmu)
- tj (traffic jam): implicated via orthology, IEA based on MAFB (Hsa), Mafb (Mmu)
